regulation of translation
Danio rerio, Gene Ontology annotations

Any process that modulates the frequency, rate or extent of the chemical reactions and pathways resulting in the formation of proteins by the translation of mRNA or circRNA.

Identifier: GO:0006417
Synonyms: regulation of protein anabolism; regulation of protein biosynthesis; regulation of protein formation; regulation of protein synthesis
Parent terms: is a post-transcriptional regulation of gene expression; is a regulation of protein metabolic process
Regulates: regulates translation
Child terms with annotated genes: regulation of translational initiation (18); regulation of translational elongation (5); regulation of translational termination (4); translational readthrough (4); negative regulation of translation (41); regulation of translation in response to stress (3); positive regulation of translation (29); regulation of mitochondrial translation (6); regulation of translation at synapse (2); regulation of cytoplasmic translation (15)
Aspect: biological process
Evidence codes: IBA biological aspect of ancestor; IEA electronic annotation; IMP mutant phenotype; ISS sequence or structural similarity

Genes annotated directly (2):
- eif3ha (eukaryotic translation initiation factor 3, subunit H, a): acts upstream of or within, IMP PMID:23716667
- qtman (queuosine-tRNA mannosyltransferase): involved in, ISS; IBA

Genes annotated directly: involved in, IEA (7):
cpeb1b, cpeb2, cpeb3, cpeb4a, cpeb4b, fxr1, nanos2

Genes annotated directly: involved in, IBA (5):
cyfip1 mettl18 mrpl1 mrpl4 pum3

Genes annotated directly: involved in, ISS (4):
- qtgal (queuosine-tRNA galactosyltransferase)
- alkbh5 (alkB homolog 5, RNA demethylase)
- eif4ea (eukaryotic translation initiation factor 4ea)
- eif4e1b (eukaryotic translation initiation factor 4E family member 1B)

Further genes annotated to more specific terms (78):
ago2 ago3a ago3b ajuba bzw1a bzw1b bzw2 cnbpa cnbpb cnot1 cnot10 coa3a dap dapl1b.1 dazl ddx6 ddx61 dhx29 eef2k eefsec eif2ak1 eif3k eif4ebp3l eif4g2b eif5a2
gigyf1a gigyf2 guf1 helz impact ireb2 jmjd4 larp1 larp4aa larp4b lin28ab lrpprc mettl3 mettl5 mif4gda mif4gdb nanos1 nanos3 nck1a nck1b nsun3 ogfod1 patl1 patl2 pcif1
piwil1 pym1 rack1 rbm24a samd4a samd4b sb:cb81 secisbp2l sepsecs shfl si:ch211-178n15.1 slc75a1 smyd5 taco1 trim71 trub2 upf3a upf3b uqcc2 usp16 wtip ybx1 zar1 zfp36l1a zfp36l2
zgc:103482 zgc:114130 zgc:162730
